Organism: Sus scrofa
Source: Gene Ontology annotations
Aspect: cellular component
Evidence codes: IEA electronic annotation

Genes annotated directly (3):
- MYD88 (MYD88 innate immune signal transduction adaptor): is active in, IEA
- JAK2 (Janus kinase 2): is active in, IEA
- ARAP1 (ArfGAP with RhoGAP domain, ankyrin repeat and PH domain 1): located in, IEA

Further genes annotated to more specific terms (74):
- A0A287ACS9
- GNAI2 (G protein subunit alpha i2)
- GNAQ (G protein subunit alpha q)
- GNAI3 (G protein subunit alpha i3)
- GNG13 (G protein subunit gamma 13)
- GNAT3 (G protein subunit alpha transducin 3)
- CDH9 (cadherin 9)
- GNA15 (G protein subunit alpha 15)
- GNB1 (G protein subunit beta 1)
- CDH10 (cadherin 10)
- APC2 (APC regulator of WNT signaling pathway 2)
- JAK1 (Janus kinase 1)
- GNAT1 (G protein subunit alpha transducin 1)
- CDH5 (cadherin 5)
- GNB2 (G protein subunit beta 2)
- CTNND1 (catenin delta 1)
- GNB3 (G protein subunit beta 3)
- CDH24 (cadherin 24)
- TIRAP (TIR domain containing adaptor protein)
- FGF22 (fibroblast growth factor 22)
- C1QA (complement C1q A chain)
- GNAO1 (G protein subunit alpha o1)
- GNG10 (G protein subunit gamma 10)
- JUP (junction plakoglobin)
- A0A5G2QNQ2
- JAK3 (Janus kinase 3)
- GNAL (G protein subunit alpha L)
- GNG14 (G protein subunit gamma 14)
- GNA11 (G protein subunit alpha 11)
- CDH4 (cadherin 4)
- DCHS1 (dachsous cadherin-related 1)
- CDH19 (cadherin 19)
- GNG11 (G protein subunit gamma 11)
- GNG5 (G protein subunit gamma 5)
- CDH18 (cadherin 18)
- GNG4 (G protein subunit gamma 4)
- SNAP91 (synaptosome associated protein 91)
- CTNNA1 (catenin alpha 1)
- CDH1 (cadherin 1)
- CDH20 (cadherin 20)
- CDH2 (cadherin 2)
- LOC100621431 (guanine nucleotide-binding protein G(I)/G(S)/G(O) subunit gamma-T2)
- GNG12 (G protein subunit gamma 12)
- GNG7 (G protein subunit gamma 7)
- GNG3 (G protein subunit gamma 3)
- LOC110255211 (guanine nucleotide-binding protein G(I)/G(S)/G(O) subunit gamma-T2)
- PLEKHA4 (pleckstrin homology domain containing A4)
- GNG2 (G protein subunit gamma 2)
- GPR88 (G protein-coupled receptor 88)
- C1QC (complement C1q C chain)
- APC (APC regulator of WNT signaling pathway)
- CDH11 (cadherin 11)
- GNA12 (G protein subunit alpha 12)
- GNB4 (G protein subunit beta 4)
- CDH22 (cadherin 22)
- CDH12 (cadherin 12)
- GNG8 (G protein subunit gamma 8)
- CDH15 (cadherin 15)
- GNAT2 (G protein subunit alpha transducin 2)
- GNGT1 (G protein subunit gamma transducin 1)
- GNA13 (G protein subunit alpha 13)
- GNAZ (G protein subunit alpha z)
- GNA14 (G protein subunit alpha 14)
- CDH6 (cadherin 6)
- GNAS (GNAS complex locus)
- GNAI1 (G protein subunit alpha i1)
- CTNNB1 (catenin beta 1)
- CDH13 (cadherin 13)
- TGM3 (transglutaminase 3)
- CDH17 (cadherin 17)
- CDH7 (cadherin 7)
- CDH3 (cadherin 3)
- A0A287AA37
- CRKL (CRK like proto-oncogene, adaptor protein)

GO term: extrinsic component of plasma membrane
The component of a plasma membrane consisting of gene products and protein complexes that are loosely bound to one of its surfaces, but not integrated into the hydrophobic region.
Identifier: GO:0019897
Synonyms: extrinsic to plasma membrane; peripheral plasma membrane protein
Parent terms: is a extrinsic component of membrane; part of plasma membrane
Child terms with annotated genes: catenin complex (27); extrinsic component of cytoplasmic side of plasma membrane (43); extrinsic component of synaptic membrane (6)
